Periodontitis
Homo sapiens, Harmonizome dataset dbGAP Gene-Trait Associations

Inflammation and loss of connective tissues supporting or surrounding the teeth. This may involve any part of the PERIODONTIUM. Periodontitis is currently classified by disease progression (CHRONIC PERIODONTITIS; AGGRESSIVE PERIODONTITIS) instead of age of onset. (From 1999 International Workshop for a Classification of Periodontal Diseases and Conditions, American Academy of Periodontology) (Experimental Factor Ontology, EFO_0000649)

Set type: trait
Association: gene-trait associations curated from genetic association studies
Measurement: genetic association by data aggregation from genome-wide association and other genetic association studies

Genes (1):
- GLT6D1 (glycosyltransferase 6 domain containing 1)
